DPRX (divergent-paired related homeobox)
Homo sapiens, ChEA3, GTEx co-expression library

Content: the 300 genes whose expression follows the factor's most closely across GTEx samples

Co-expressed genes (300):
C1QTNF9, PKD1L1, APOBEC2, CLIC5, SCN4A, LMOD3, MTLN, DLL4, TEAD4, TRDN, KBTBD2, ENO3, NIPSNAP3B, POPDC3, RRAD, MACROD1, DUSP13B, FRMD3, SGCG, MYPN, RPL3L, ASB10, KCNA7, PDGFB, ZNF366,
C4orf54, TRIM54, LRRC2, RAD23A, CKM, AFAP1L1, TMEM143, LBX1, YIPF7, LINC01372, CAV3, PGM1, CDH5, NRAP, ANO2, COX6A2, RPUSD4, CASQ1, PYGM, STBD1, PLPP7, ASB12, TCF15, TMOD4, PPP1R1A,
RNFT1-DT, SLCO5A1, STAC3, OPTN, PCAT19, WWP1, PGPEP1L, PTGES3L, TRIM72, LRRC39, KBTBD12, EIF2B3, MYOZ1, ASB11, USP13, MB, HJV, RAB12, ASB5, TAF12-DT, DCAF6, PPP1R27, COX7A1, MAPK12, MAFA,
KLHL41, ASB14, BCL6B, CACNG6, AMPD1, SH3BGR, RPS6KA3, PARVB, UBE2D4, ALPK3, TMEM11, DUSP29, SLC36A2, NOTCH4, CAVIN4, CHCHD3, PALMD, MYADML2, MYOZ3, LRRC20, PHKG1, FITM1, PRECSIT, CUTC, PACSIN3,
RAPSN, HSPB6, TNNI1, EGFLAM, LINP1, OBSCN, PROB1, TNNC1, CACNA1S, ANKRD23, UBE2B, POPDC1-AS1, C10orf71, ASB18, JSRP1, TMEM38A, TXLNB, SIX4, MYL1, BTBD1, GTF3A, JPH1, UNC45B, TNNT1, PPP1R3A,
AAMDC, COQ8A, LINC02308, SMTNL2, ASB16, SH3GLB1, SLN, KLHL33, KPNA4, ASB2, ACTA1, ANO5, ACTN2, SCHIP1, ARHGEF15, TNNC2, ADSS1, FHL3, PRKAA2, SAMM50, NFU1, ABCC9, CLCN1, PRRT3-AS1, STYXL2,
AK1, RBM24, PKIA, CAPN3, IDI2, GYS1, RGS9BP, SYPL2, DUSP26, ECSCR, SIX1, TNNT3, LRRC30, ILRUN, MYOT, MRPL14, KCNS3, MYF5, FXR1, RASA4, RYR1, ASB15, TPM3, NT5C1A, HSPB2,
SEMA6C, TNNI2, MYBPC2, SMTNL1, MYCT1, TCAP, FAM162B, TTN, PLCD4, ZNF106, CUL4A, SRPK3, COX4I2, KLHL34, FNDC5, LRRC14B, BZW2, MYO18B, NIPSNAP2, NDUFB10, PRSS42P, DNAJB6, CCDC28B, MYOM1, TRAPPC2B,
RASA4B, TRPT1, SRL, STRN3, MIR1-1HG, C15orf61, FEM1A, PERM1, MYLK2, PEBP4, PPDPFL, CNBP, MSS51, ADSL, SOX9-AS1, PDE4DIP, CYB5R1, FBP2, LMOD2, CMYA5, PPP3CC, LIMS1, ABRA, MYL2, RHOBTB1,
ALPK2, PPP2R3B, YBX3, GBX1, TIE1, CHRNB1, RPP14, DHRS7C, CACNA2D1, DIPK2B, NFE2L1, ANKRD39, ART1, KLHL40, SPTB, C19orf47, GPR4, RRAGD, MYL11, CTDNEP1, KANK3, UBE2G1, CLEC1A, UBR3, MYF6,
ALKBH5, AVPR2, FUNDC2, PLA2G4C, PFKM, KBTBD13, RNF123, PRSS56, VHRT, LINC02541, XIRP1, VGLL2, FYCO1, UTP11, HYAL4, FYTTD1, PDHX, PRKCQ, SLC8A3, PDE4D, EYA4, PHTF2, PTP4A3, CIROZ, ASB8,
KPNA3, SMCO1, USP38, PFKFB1, KLHL30, FSD2, KCNJ11, EEPD1, CAND2, IL3RA, APOL5, RHOQ, MNAT1, MAP3K20-AS1, TACC2, USHBP1, RNF122, SPAG7, PDLIM3, CAP2, PHYH, SGCA, CHRNA10, SMPX, NDUFS4
